Organism: Homo sapiens
Source: Biocyc, Enrichment Map gene sets

Genes (3):
- PGM1 (phosphoglucomutase 1)
- UGP2 (UDP-glucose pyrophosphorylase 2)
- PGM2 (phosphoglucomutase 2)

Pathway: UDP-α-D-glucose biosynthesis I
Identifier: PWY-7343
